Asbestos, Crocidolite
Homo sapiens, Harmonizome dataset CTD Gene-Chemical Interactions

Link: http://ctdbase.org/detail.go?type=chem&acc=D017638
Set type: chemical
Association: gene-chemical associations by manual literature curation
Measurement: association by literature curation

Genes (61):
HIF1A, SMAD2, MPO, TGFB1, RELA, CHI3L1, MMP9, PRKCD, F3, RPS6, NFKB1, FOSL1, IL1B, SOD3, G6PD, MAP2K1, DUSP1, FOSL2, NF2, MAPK1, AKT1, JUN, PRKCZ, CCL17, CSF2,
MAP2K2, CCL22, SMAD9, CASP9, CDKN1A, MMP1, CXCL8, ID1, CAT, GCLM, TP53, KDR, S100A9, MAPK3, MAPK14, SOD2, MMP2, GREM1, GCLC, PRKCA, EGFR, CD59, VEGFA, CREB1, IL6,
HMOX1, ABCB1, NOS2, SMAD5, CCL2, DUSP6, TNF, SOD1, FLT1, SMAD1, SLC11A2
